Transcription factor: CXXC5 (CXXC finger protein 5)
Species: Homo sapiens
Database: ChEA3 tissue library, colon
Content: genes co-expressed with the factor in samples of this tissue

Co-expressed genes (300):
PRKAR1B, PLOD3, ALKBH3, RBM42, ZNF282, BLOC1S2, CIAPIN1, SPIN2B, COMMD5, TAB1, TMEM11, HMGN3, TECR, TM9SF1, LAMTOR1, TOP3A, NDUFA12, GEMIN7, MRPS6, CYP39A1, ABHD8, PMS2P7, TREX1, SLC25A38, CPSF4,
ZNF771, BOLA2, SNRNP40, COMMD3-BMI1, ZNF691, RP11-599B13.6, HSD17B1, THAP3, HCFC1R1, ABHD13, NTHL1, CISD1, PEX16, DTNBP1, SOX30, POLD4, PEX14, GNG10, AUP1, ZXDA, PMS2P4, PLEKHB1, BTD, DOK7, SCFD1,
ALG3, HGH1, NAA38, RAB19, CDK2AP2, MOSPD3, WDR48, HTRA2, SNX8, ATP6V1G1, CIDECP1, ZNHIT6, MRPL44, ATG5, ASCC1, ZNF511, TMEM185A, FDX1, IFIH1, UBL4A, ZP3, RP11-561C5.4, DCAKD, SUPT3H, RABAC1,
XRCC1, DEGS2, LMAN2L, HAUS7, ZNF786, TMEM69, TSPO, CHLSN, OCEL1, BRMS1, MIF4GD, COMMD7, EXOSC5, RBKS, ZNF576, UBALD2, DHRSX, RAB11B, SSR3, FBXO21, PIP4P2, ZNF232, PRRT3, CXCR3, DYRK4,
OTUB1, PRR34, CSTF1, CTC-487M23.8, AC104532.2, MAPKAPK3, CDK9, ABCC11, ERCC1, PTGER2, YIPF2, P2RY6, KRTCAP2, GTF3C5, MED19, POLR2I, ZBTB45, DPAGT1, SPATA2L, MIPEP, EXOSC3, CD58, NUP42, SLC75A1, MRPL11,
ADRM1, PGAP2, C1orf122, SLC29A3, RPP25L, PIN1, SRPRB, RHEB, SMIM11B, CMTM7, ZNF687, GALT, RNASEH2C, METAP1, SNU13, MFSD6L, HEATR3, SNAPC2, PCTP, ZNF767P, H4C15, PIK3R4, TBCB, METTL5, ELOB,
ZDHHC13, UNC119, RPF1, DDX20, MED29, NABP2, SLC35E4, RP11-80H5.5, SIGIRR, ABI3, RNF5, SPG21, LRRC24, RNF25, E2F6, MRFAP1L1, ATP6V1F, BRME1, RNF146, H3C8, TPST2, BFAR, STX5, FAM174C, HDAC2,
NOL7, AC007325.4, WDR83OS, UBE2L3, CUX1, TMEM185B, RPP25, REEP4, BCL2L2-PABPN1, TAPBP, MRPL16, LXN, NDUFB6, TYROBP, FIS1, PIN4, HIC1, DCPS, C19orf53, BUD31, ZFR, RHBDD2, MED30, CAAP1, RBM45,
TIMM10B, CKLF, MIIP, PEX11B, IQSEC2, MAGEH1, PIK3R2, UFM1, PSMD10, TBC1D10A, BLOC1S4, EIF4EBP1, ADGRG1, POLR3GL, DNAJB6, CDPF1, RP11-196G11.1, TMEM143, MED22, PRIMPOL, P2RY10, EMC4, SLC35E2A, C8orf82, MRPL43,
TMEM131L, FAM120AOS, TMBIM1, RANBP3, FXYD1, JMJD7, DNAJC17, PIGF, AIFM2, ABHD14B, POLD2, BLVRA, TICAM2, RP11-77K12.1, ARV1, LIME1, TTLL4, TIGAR, RETREG3, TMEM150A, NDUFB2, RP11-977G19.10, CHMP6, IGKV1-39, RBX1,
JOSD2, SDAD1, MRPL40, BRK1, TEFM, TCN2, PRPF19, CCDC159, FECH, MELK, SUPT5H, RPL36, BLVRB, AC011513.3, B3GAT3, WASH3P, CENPM, GSS, COPE, ATP5IF1, NIP7, ZNF706, PPAN, BOLA3, POLE2,
METTL25, UBE2E2, NSMAF, PRMT7, TTC9C, BID, AL358852.1, DAD1, LEMD3, SRD5A3, C10orf95, TCEA1, ADGRF3, FSAF1, RP4-613B23.5, ACBD3, TANGO2, RPA3, TMEM243, IL15RA, PMF1-BGLAP, HSD17B7P2, NOXO1, UNK, PIGBOS1
